# lysosomal membrane (GO:0005765) (part 2 of 2)

Organism: Homo sapiens
Source: miEAA, GO Annotations indirect mature

microRNAs, continued:
hsa-miR-4722-5p, hsa-miR-4723-5p, hsa-miR-4724-3p, hsa-miR-4724-5p, hsa-miR-4725-3p, hsa-miR-4725-5p, hsa-miR-4726-3p, hsa-miR-4726-5p, hsa-miR-4728-5p, hsa-miR-4729, hsa-miR-4731-3p, hsa-miR-4731-5p, hsa-miR-4732-3p, hsa-miR-4732-5p, hsa-miR-4733-5p, hsa-miR-4735-3p, hsa-miR-4735-5p, hsa-miR-4736, hsa-miR-4738-3p, hsa-miR-4739, hsa-miR-4740-3p, hsa-miR-4740-5p, hsa-miR-4741, hsa-miR-4742-5p, hsa-miR-4743-3p,
hsa-miR-4743-5p, hsa-miR-4744, hsa-miR-4745-5p, hsa-miR-4746-3p, hsa-miR-4747-3p, hsa-miR-4747-5p, hsa-miR-4748, hsa-miR-4749-5p, hsa-miR-4750-3p, hsa-miR-4751, hsa-miR-4752, hsa-miR-4753-3p, hsa-miR-4753-5p, hsa-miR-4754, hsa-miR-4755-3p, hsa-miR-4755-5p, hsa-miR-4756-3p, hsa-miR-4756-5p, hsa-miR-4757-5p, hsa-miR-4758-3p, hsa-miR-4760-5p, hsa-miR-4761-3p, hsa-miR-4761-5p, hsa-miR-4762-3p, hsa-miR-4763-3p,
hsa-miR-4763-5p, hsa-miR-4764-3p, hsa-miR-4764-5p, hsa-miR-4765, hsa-miR-4766-5p, hsa-miR-4768-3p, hsa-miR-4768-5p, hsa-miR-4769-3p, hsa-miR-4769-5p, hsa-miR-4770, hsa-miR-4771, hsa-miR-4772-3p, hsa-miR-4773, hsa-miR-4774-3p, hsa-miR-4775, hsa-miR-4776-3p, hsa-miR-4776-5p, hsa-miR-4777-5p, hsa-miR-4778-3p, hsa-miR-4778-5p, hsa-miR-4779, hsa-miR-4781-3p, hsa-miR-4782-5p, hsa-miR-4784, hsa-miR-4785,
hsa-miR-4786-5p, hsa-miR-4787-5p, hsa-miR-4789-3p, hsa-miR-4789-5p, hsa-miR-4793-3p, hsa-miR-4793-5p, hsa-miR-4794, hsa-miR-4795-3p, hsa-miR-4795-5p, hsa-miR-4796-3p, hsa-miR-4797-5p, hsa-miR-4799-5p, hsa-miR-4801, hsa-miR-4802-3p, hsa-miR-4802-5p, hsa-miR-4804-3p, hsa-miR-4804-5p, hsa-miR-483-3p, hsa-miR-483-5p, hsa-miR-484, hsa-miR-485-3p, hsa-miR-485-5p, hsa-miR-486-3p, hsa-miR-487a-3p, hsa-miR-487a-5p,
hsa-miR-487b-5p, hsa-miR-488-3p, hsa-miR-488-5p, hsa-miR-489-3p, hsa-miR-490-3p, hsa-miR-490-5p, hsa-miR-491-3p, hsa-miR-491-5p, hsa-miR-493-3p, hsa-miR-493-5p, hsa-miR-494-3p, hsa-miR-495-3p, hsa-miR-496, hsa-miR-497-3p, hsa-miR-497-5p, hsa-miR-498-5p, hsa-miR-499a-3p, hsa-miR-499a-5p, hsa-miR-499b-3p, hsa-miR-499b-5p, hsa-miR-5000-3p, hsa-miR-5000-5p, hsa-miR-5001-3p, hsa-miR-5001-5p, hsa-miR-5002-5p,
hsa-miR-5003-5p, hsa-miR-5004-5p, hsa-miR-5006-3p, hsa-miR-5007-3p, hsa-miR-5008-3p, hsa-miR-5008-5p, hsa-miR-5009-3p, hsa-miR-500a-3p, hsa-miR-500a-5p, hsa-miR-500b-3p, hsa-miR-500b-5p, hsa-miR-501-5p, hsa-miR-5010-3p, hsa-miR-5010-5p, hsa-miR-5011-5p, hsa-miR-502-5p, hsa-miR-503-3p, hsa-miR-503-5p, hsa-miR-504-3p, hsa-miR-504-5p, hsa-miR-505-3p, hsa-miR-505-5p, hsa-miR-506-3p, hsa-miR-506-5p, hsa-miR-507,
hsa-miR-508-3p, hsa-miR-508-5p, hsa-miR-5087, hsa-miR-5088-3p, hsa-miR-5088-5p, hsa-miR-5089-3p, hsa-miR-5089-5p, hsa-miR-509-3-5p, hsa-miR-509-3p, hsa-miR-509-5p, hsa-miR-5091, hsa-miR-5092, hsa-miR-5093, hsa-miR-5094, hsa-miR-510-3p, hsa-miR-511-3p, hsa-miR-512-3p, hsa-miR-513a-3p, hsa-miR-513a-5p, hsa-miR-513b-3p, hsa-miR-513b-5p, hsa-miR-513c-3p, hsa-miR-513c-5p, hsa-miR-514a-3p, hsa-miR-514b-3p,
hsa-miR-514b-5p, hsa-miR-515-5p, hsa-miR-516a-3p, hsa-miR-516a-5p, hsa-miR-516b-3p, hsa-miR-516b-5p, hsa-miR-5186, hsa-miR-5187-3p, hsa-miR-5187-5p, hsa-miR-5189-3p, hsa-miR-5189-5p, hsa-miR-518a-5p, hsa-miR-518c-5p, hsa-miR-518d-5p, hsa-miR-518e-5p, hsa-miR-518f-5p, hsa-miR-5191, hsa-miR-5192, hsa-miR-5193, hsa-miR-5194, hsa-miR-5195-5p, hsa-miR-5196-3p, hsa-miR-5196-5p, hsa-miR-5197-3p, hsa-miR-5197-5p,
hsa-miR-519a-3p, hsa-miR-519a-5p, hsa-miR-519b-3p, hsa-miR-519b-5p, hsa-miR-519c-3p, hsa-miR-519c-5p, hsa-miR-519d-3p, hsa-miR-519d-5p, hsa-miR-519e-5p, hsa-miR-520a-3p, hsa-miR-520b-3p, hsa-miR-520c-3p, hsa-miR-520c-5p, hsa-miR-520d-3p, hsa-miR-520d-5p, hsa-miR-520e-3p, hsa-miR-520f-3p, hsa-miR-520g-3p, hsa-miR-520h, hsa-miR-522-3p, hsa-miR-522-5p, hsa-miR-523-5p, hsa-miR-524-5p, hsa-miR-525-3p, hsa-miR-526a-5p,
hsa-miR-526b-3p, hsa-miR-526b-5p, hsa-miR-527, hsa-miR-532-3p, hsa-miR-532-5p, hsa-miR-539-3p, hsa-miR-539-5p, hsa-miR-541-3p, hsa-miR-542-3p, hsa-miR-543, hsa-miR-544a, hsa-miR-544b, hsa-miR-545-3p, hsa-miR-545-5p, hsa-miR-548a-3p, hsa-miR-548a-5p, hsa-miR-548aa, hsa-miR-548ab, hsa-miR-548ac, hsa-miR-548ad-5p, hsa-miR-548ae-3p, hsa-miR-548ae-5p, hsa-miR-548ag, hsa-miR-548ah-3p, hsa-miR-548ah-5p,
hsa-miR-548ai, hsa-miR-548aj-3p, hsa-miR-548aj-5p, hsa-miR-548ak, hsa-miR-548am-3p, hsa-miR-548am-5p, hsa-miR-548an, hsa-miR-548ao-5p, hsa-miR-548ap-3p, hsa-miR-548ap-5p, hsa-miR-548aq-3p, hsa-miR-548aq-5p, hsa-miR-548ar-3p, hsa-miR-548ar-5p, hsa-miR-548as-3p, hsa-miR-548as-5p, hsa-miR-548at-3p, hsa-miR-548at-5p, hsa-miR-548au-3p, hsa-miR-548au-5p, hsa-miR-548av-3p, hsa-miR-548av-5p, hsa-miR-548aw, hsa-miR-548ax, hsa-miR-548ay-3p,
hsa-miR-548ay-5p, hsa-miR-548az-3p, hsa-miR-548az-5p, hsa-miR-548b-3p, hsa-miR-548b-5p, hsa-miR-548ba, hsa-miR-548bb-3p, hsa-miR-548bb-5p, hsa-miR-548c-3p, hsa-miR-548c-5p, hsa-miR-548d-3p, hsa-miR-548d-5p, hsa-miR-548e-3p, hsa-miR-548e-5p, hsa-miR-548f-3p, hsa-miR-548f-5p, hsa-miR-548g-3p, hsa-miR-548g-5p, hsa-miR-548h-3p, hsa-miR-548h-5p, hsa-miR-548i, hsa-miR-548j-3p, hsa-miR-548j-5p, hsa-miR-548k, hsa-miR-548l,
hsa-miR-548m, hsa-miR-548n, hsa-miR-548o-3p, hsa-miR-548o-5p, hsa-miR-548p, hsa-miR-548s, hsa-miR-548t-3p, hsa-miR-548t-5p, hsa-miR-548u, hsa-miR-548v, hsa-miR-548w, hsa-miR-548x-3p, hsa-miR-548x-5p, hsa-miR-548y, hsa-miR-548z, hsa-miR-549a-3p, hsa-miR-550a-3-5p, hsa-miR-550a-3p, hsa-miR-550a-5p, hsa-miR-550b-3p, hsa-miR-551b-5p, hsa-miR-552-3p, hsa-miR-555, hsa-miR-556-3p, hsa-miR-556-5p,
hsa-miR-557, hsa-miR-5571-5p, hsa-miR-5572, hsa-miR-5579-3p, hsa-miR-5579-5p, hsa-miR-558, hsa-miR-5580-3p, hsa-miR-5580-5p, hsa-miR-5581-5p, hsa-miR-5582-3p, hsa-miR-5582-5p, hsa-miR-5583-3p, hsa-miR-5584-3p, hsa-miR-5584-5p, hsa-miR-5585-5p, hsa-miR-5586-3p, hsa-miR-5587-3p, hsa-miR-5587-5p, hsa-miR-5588-3p, hsa-miR-5589-3p, hsa-miR-5589-5p, hsa-miR-559, hsa-miR-5590-3p, hsa-miR-5590-5p, hsa-miR-5591-5p,
hsa-miR-561-3p, hsa-miR-561-5p, hsa-miR-562, hsa-miR-564, hsa-miR-567, hsa-miR-568, hsa-miR-5680, hsa-miR-5681a, hsa-miR-5683, hsa-miR-5687, hsa-miR-5688, hsa-miR-5690, hsa-miR-5692a, hsa-miR-5693, hsa-miR-5694, hsa-miR-5695, hsa-miR-5696, hsa-miR-5697, hsa-miR-5698, hsa-miR-5699-3p, hsa-miR-570-3p, hsa-miR-570-5p, hsa-miR-5701, hsa-miR-5702, hsa-miR-5703,
hsa-miR-5704, hsa-miR-5705, hsa-miR-5706, hsa-miR-5707, hsa-miR-571, hsa-miR-573, hsa-miR-5739, hsa-miR-574-5p, hsa-miR-576-3p, hsa-miR-576-5p, hsa-miR-577, hsa-miR-578, hsa-miR-5787, hsa-miR-579-3p, hsa-miR-580-3p, hsa-miR-580-5p, hsa-miR-581, hsa-miR-582-5p, hsa-miR-583, hsa-miR-584-3p, hsa-miR-585-3p, hsa-miR-586, hsa-miR-587, hsa-miR-588, hsa-miR-589-3p,
hsa-miR-589-5p, hsa-miR-590-3p, hsa-miR-591, hsa-miR-593-3p, hsa-miR-596, hsa-miR-600, hsa-miR-601, hsa-miR-603, hsa-miR-604, hsa-miR-605-3p, hsa-miR-605-5p, hsa-miR-606, hsa-miR-607, hsa-miR-6072, hsa-miR-6073, hsa-miR-6074, hsa-miR-6076, hsa-miR-6077, hsa-miR-608, hsa-miR-6082, hsa-miR-6083, hsa-miR-6084, hsa-miR-6085, hsa-miR-6086, hsa-miR-6088,
hsa-miR-6089, hsa-miR-6090, hsa-miR-610, hsa-miR-612, hsa-miR-6124, hsa-miR-6125, hsa-miR-6126, hsa-miR-6127, hsa-miR-6128, hsa-miR-6129, hsa-miR-613, hsa-miR-6130, hsa-miR-6131, hsa-miR-6132, hsa-miR-6133, hsa-miR-6134, hsa-miR-615-3p, hsa-miR-615-5p, hsa-miR-616-3p, hsa-miR-616-5p, hsa-miR-6165, hsa-miR-617, hsa-miR-619-5p, hsa-miR-622, hsa-miR-623,
hsa-miR-624-3p, hsa-miR-625-3p, hsa-miR-625-5p, hsa-miR-627-3p, hsa-miR-627-5p, hsa-miR-628-5p, hsa-miR-630, hsa-miR-631, hsa-miR-633, hsa-miR-634, hsa-miR-636, hsa-miR-637, hsa-miR-638, hsa-miR-640, hsa-miR-641, hsa-miR-642a-3p, hsa-miR-642a-5p, hsa-miR-642b-3p, hsa-miR-643, hsa-miR-644a, hsa-miR-646, hsa-miR-647, hsa-miR-6499-3p, hsa-miR-6499-5p, hsa-miR-650,
hsa-miR-6500-3p, hsa-miR-6500-5p, hsa-miR-6501-3p, hsa-miR-6501-5p, hsa-miR-6502-3p, hsa-miR-6502-5p, hsa-miR-6504-3p, hsa-miR-6504-5p, hsa-miR-6505-5p, hsa-miR-6506-5p, hsa-miR-6507-5p, hsa-miR-6508-5p, hsa-miR-6509-3p, hsa-miR-6509-5p, hsa-miR-651-3p, hsa-miR-6510-5p, hsa-miR-6511a-3p, hsa-miR-6511a-5p, hsa-miR-6511b-3p, hsa-miR-6511b-5p, hsa-miR-6512-3p, hsa-miR-6512-5p, hsa-miR-6513-3p, hsa-miR-6513-5p, hsa-miR-6514-3p,
hsa-miR-6514-5p, hsa-miR-6515-3p, hsa-miR-6515-5p, hsa-miR-6516-3p, hsa-miR-6516-5p, hsa-miR-652-3p, hsa-miR-652-5p, hsa-miR-653-5p, hsa-miR-654-5p, hsa-miR-655-3p, hsa-miR-655-5p, hsa-miR-656-3p, hsa-miR-657, hsa-miR-658, hsa-miR-659-3p, hsa-miR-660-3p, hsa-miR-660-5p, hsa-miR-661, hsa-miR-663a, hsa-miR-664a-3p, hsa-miR-664a-5p, hsa-miR-664b-3p, hsa-miR-665, hsa-miR-670-3p, hsa-miR-670-5p,
hsa-miR-6715a-3p, hsa-miR-6715b-5p, hsa-miR-6716-3p, hsa-miR-6720-5p, hsa-miR-6721-5p, hsa-miR-6722-3p, hsa-miR-6722-5p, hsa-miR-6726-5p, hsa-miR-6727-3p, hsa-miR-6727-5p, hsa-miR-6729-3p, hsa-miR-6729-5p, hsa-miR-6730-5p, hsa-miR-6731-3p, hsa-miR-6731-5p, hsa-miR-6732-3p, hsa-miR-6732-5p, hsa-miR-6733-3p, hsa-miR-6733-5p, hsa-miR-6734-3p, hsa-miR-6734-5p, hsa-miR-6735-5p, hsa-miR-6736-3p, hsa-miR-6736-5p, hsa-miR-6737-3p,
hsa-miR-6737-5p, hsa-miR-6738-5p, hsa-miR-6739-3p, hsa-miR-6739-5p, hsa-miR-6740-3p, hsa-miR-6740-5p, hsa-miR-6741-3p, hsa-miR-6741-5p, hsa-miR-6742-3p, hsa-miR-6743-5p, hsa-miR-6744-3p, hsa-miR-6744-5p, hsa-miR-6745, hsa-miR-6746-3p, hsa-miR-6746-5p, hsa-miR-6747-3p, hsa-miR-6747-5p, hsa-miR-6748-3p, hsa-miR-6748-5p, hsa-miR-6749-3p, hsa-miR-675-5p, hsa-miR-6750-5p, hsa-miR-6751-3p, hsa-miR-6751-5p, hsa-miR-6752-3p,
hsa-miR-6752-5p, hsa-miR-6754-3p, hsa-miR-6754-5p, hsa-miR-6756-3p, hsa-miR-6756-5p, hsa-miR-6757-5p, hsa-miR-6758-5p, hsa-miR-6759-5p, hsa-miR-676-3p, hsa-miR-676-5p, hsa-miR-6760-3p, hsa-miR-6760-5p, hsa-miR-6761-5p, hsa-miR-6763-5p, hsa-miR-6764-3p, hsa-miR-6764-5p, hsa-miR-6765-3p, hsa-miR-6765-5p, hsa-miR-6766-5p, hsa-miR-6767-3p, hsa-miR-6768-3p, hsa-miR-6769a-3p, hsa-miR-6769a-5p, hsa-miR-6769b-5p, hsa-miR-6770-3p,
hsa-miR-6770-5p, hsa-miR-6771-3p, hsa-miR-6771-5p, hsa-miR-6772-3p, hsa-miR-6773-3p, hsa-miR-6776-3p, hsa-miR-6777-5p, hsa-miR-6778-3p, hsa-miR-6778-5p, hsa-miR-6779-3p, hsa-miR-6779-5p, hsa-miR-6780a-3p, hsa-miR-6780a-5p, hsa-miR-6780b-5p, hsa-miR-6781-3p, hsa-miR-6781-5p, hsa-miR-6782-3p, hsa-miR-6782-5p, hsa-miR-6783-3p, hsa-miR-6783-5p, hsa-miR-6784-5p, hsa-miR-6785-3p, hsa-miR-6785-5p, hsa-miR-6786-5p, hsa-miR-6787-3p,
hsa-miR-6787-5p, hsa-miR-6788-3p, hsa-miR-6788-5p, hsa-miR-6789-3p, hsa-miR-6790-3p, hsa-miR-6790-5p, hsa-miR-6791-3p, hsa-miR-6791-5p, hsa-miR-6792-3p, hsa-miR-6792-5p, hsa-miR-6793-3p, hsa-miR-6793-5p, hsa-miR-6794-3p, hsa-miR-6794-5p, hsa-miR-6795-5p, hsa-miR-6796-3p, hsa-miR-6796-5p, hsa-miR-6797-3p, hsa-miR-6797-5p, hsa-miR-6798-3p, hsa-miR-6798-5p, hsa-miR-6799-3p, hsa-miR-6799-5p, hsa-miR-6801-3p, hsa-miR-6801-5p,
hsa-miR-6802-3p, hsa-miR-6803-5p, hsa-miR-6804-5p, hsa-miR-6805-5p, hsa-miR-6806-3p, hsa-miR-6806-5p, hsa-miR-6807-3p, hsa-miR-6807-5p, hsa-miR-6808-3p, hsa-miR-6808-5p, hsa-miR-6809-3p, hsa-miR-6809-5p, hsa-miR-6810-3p, hsa-miR-6810-5p, hsa-miR-6811-3p, hsa-miR-6811-5p, hsa-miR-6812-5p, hsa-miR-6813-3p, hsa-miR-6813-5p, hsa-miR-6814-5p, hsa-miR-6815-5p, hsa-miR-6816-5p, hsa-miR-6817-3p, hsa-miR-6817-5p, hsa-miR-6818-3p,
hsa-miR-6818-5p, hsa-miR-6819-3p, hsa-miR-6819-5p, hsa-miR-6820-3p, hsa-miR-6820-5p, hsa-miR-6821-3p, hsa-miR-6822-3p, hsa-miR-6822-5p, hsa-miR-6823-5p, hsa-miR-6824-3p, hsa-miR-6824-5p, hsa-miR-6825-3p, hsa-miR-6825-5p, hsa-miR-6826-3p, hsa-miR-6826-5p, hsa-miR-6827-5p, hsa-miR-6828-3p, hsa-miR-6829-3p, hsa-miR-6829-5p, hsa-miR-6830-5p, hsa-miR-6831-5p, hsa-miR-6832-3p, hsa-miR-6832-5p, hsa-miR-6833-3p, hsa-miR-6833-5p,
hsa-miR-6834-5p, hsa-miR-6835-3p, hsa-miR-6835-5p, hsa-miR-6836-3p, hsa-miR-6836-5p, hsa-miR-6837-3p, hsa-miR-6837-5p, hsa-miR-6838-3p, hsa-miR-6838-5p, hsa-miR-6839-5p, hsa-miR-6840-3p, hsa-miR-6840-5p, hsa-miR-6842-3p, hsa-miR-6842-5p, hsa-miR-6843-3p, hsa-miR-6844, hsa-miR-6845-3p, hsa-miR-6846-3p, hsa-miR-6846-5p, hsa-miR-6847-3p, hsa-miR-6847-5p, hsa-miR-6848-3p, hsa-miR-6848-5p, hsa-miR-6849-3p, hsa-miR-6851-3p,
hsa-miR-6851-5p, hsa-miR-6852-5p, hsa-miR-6853-5p, hsa-miR-6854-5p, hsa-miR-6855-5p, hsa-miR-6856-5p, hsa-miR-6857-3p, hsa-miR-6858-3p, hsa-miR-6858-5p, hsa-miR-6859-3p, hsa-miR-6859-5p, hsa-miR-6860, hsa-miR-6863, hsa-miR-6864-3p, hsa-miR-6864-5p, hsa-miR-6865-3p, hsa-miR-6865-5p, hsa-miR-6866-5p, hsa-miR-6867-5p, hsa-miR-6868-3p, hsa-miR-6869-5p, hsa-miR-6870-5p, hsa-miR-6871-5p, hsa-miR-6872-3p, hsa-miR-6873-3p,
hsa-miR-6873-5p, hsa-miR-6874-5p, hsa-miR-6875-3p, hsa-miR-6875-5p, hsa-miR-6876-5p, hsa-miR-6877-3p, hsa-miR-6877-5p, hsa-miR-6878-3p, hsa-miR-6878-5p, hsa-miR-6879-3p, hsa-miR-6879-5p, hsa-miR-6880-5p, hsa-miR-6881-3p, hsa-miR-6881-5p, hsa-miR-6882-3p, hsa-miR-6882-5p, hsa-miR-6883-5p, hsa-miR-6884-3p, hsa-miR-6884-5p, hsa-miR-6885-3p, hsa-miR-6885-5p, hsa-miR-6886-3p, hsa-miR-6887-3p, hsa-miR-6887-5p, hsa-miR-6888-3p,
hsa-miR-6888-5p, hsa-miR-6889-3p, hsa-miR-6889-5p, hsa-miR-6890-3p, hsa-miR-6890-5p, hsa-miR-6891-3p, hsa-miR-6891-5p, hsa-miR-6892-3p, hsa-miR-6892-5p, hsa-miR-6893-3p, hsa-miR-6893-5p, hsa-miR-6894-3p, hsa-miR-6894-5p, hsa-miR-6895-3p, hsa-miR-6895-5p, hsa-miR-7-1-3p, hsa-miR-7-2-3p, hsa-miR-7-5p, hsa-miR-7106-3p, hsa-miR-7106-5p, hsa-miR-7107-5p, hsa-miR-7108-3p, hsa-miR-7109-5p, hsa-miR-711, hsa-miR-7110-3p,
hsa-miR-7110-5p, hsa-miR-7111-3p, hsa-miR-7111-5p, hsa-miR-7112-3p, hsa-miR-7112-5p, hsa-miR-7113-5p, hsa-miR-7114-3p, hsa-miR-7114-5p, hsa-miR-7151-3p, hsa-miR-7151-5p, hsa-miR-7152-5p, hsa-miR-7153-3p, hsa-miR-7153-5p, hsa-miR-7154-3p, hsa-miR-7155-5p, hsa-miR-7156-3p, hsa-miR-7156-5p, hsa-miR-7157-3p, hsa-miR-7157-5p, hsa-miR-7158-3p, hsa-miR-7159-3p, hsa-miR-7160-5p, hsa-miR-7161-3p, hsa-miR-7161-5p, hsa-miR-7162-3p,
hsa-miR-7162-5p, hsa-miR-744-3p, hsa-miR-744-5p, hsa-miR-7515, hsa-miR-758-3p, hsa-miR-759, hsa-miR-760, hsa-miR-761, hsa-miR-762, hsa-miR-764, hsa-miR-765, hsa-miR-766-3p, hsa-miR-766-5p, hsa-miR-767-3p, hsa-miR-767-5p, hsa-miR-769-3p, hsa-miR-769-5p, hsa-miR-770-5p, hsa-miR-7703, hsa-miR-7704, hsa-miR-7843-5p, hsa-miR-7844-5p, hsa-miR-7845-5p, hsa-miR-7847-3p, hsa-miR-7850-5p,
hsa-miR-7851-3p, hsa-miR-7852-3p, hsa-miR-7853-5p, hsa-miR-7854-3p, hsa-miR-7855-5p, hsa-miR-7856-5p, hsa-miR-7973, hsa-miR-7974, hsa-miR-7976, hsa-miR-7977, hsa-miR-802, hsa-miR-8052, hsa-miR-8054, hsa-miR-8055, hsa-miR-8056, hsa-miR-8057, hsa-miR-8061, hsa-miR-8062, hsa-miR-8063, hsa-miR-8064, hsa-miR-8066, hsa-miR-8067, hsa-miR-8068, hsa-miR-8070, hsa-miR-8071,
hsa-miR-8073, hsa-miR-8079, hsa-miR-8080, hsa-miR-8081, hsa-miR-8082, hsa-miR-8083, hsa-miR-8084, hsa-miR-8085, hsa-miR-8086, hsa-miR-8087, hsa-miR-8089, hsa-miR-8485, hsa-miR-873-3p, hsa-miR-873-5p, hsa-miR-874-3p, hsa-miR-874-5p, hsa-miR-875-3p, hsa-miR-875-5p, hsa-miR-876-3p, hsa-miR-876-5p, hsa-miR-877-3p, hsa-miR-877-5p, hsa-miR-887-5p, hsa-miR-888-5p, hsa-miR-889-3p,
hsa-miR-889-5p, hsa-miR-890, hsa-miR-891a-3p, hsa-miR-891a-5p, hsa-miR-891b, hsa-miR-892c-5p, hsa-miR-9-3p, hsa-miR-9-5p, hsa-miR-920, hsa-miR-921, hsa-miR-922, hsa-miR-924, hsa-miR-92a-2-5p, hsa-miR-92a-3p, hsa-miR-92b-3p, hsa-miR-93-3p, hsa-miR-93-5p, hsa-miR-934, hsa-miR-935, hsa-miR-936, hsa-miR-937-5p, hsa-miR-939-3p, hsa-miR-939-5p, hsa-miR-940, hsa-miR-942-3p,
hsa-miR-942-5p, hsa-miR-944, hsa-miR-95-5p, hsa-miR-9500, hsa-miR-96-3p, hsa-miR-96-5p, hsa-miR-98-3p, hsa-miR-98-5p, hsa-miR-99a-3p, hsa-miR-99a-5p, hsa-miR-99b-3p, hsa-miR-99b-5p
